Integrin alpha-M (ITGAM)
Therapeutic Target Database, clinical trial target

Gene: ITGAM
Synonyms: Neutrophil adherence receptor; Leukocyte adhesion receptor MO1; Cell surface glycoprotein Mac-1; Cell surface glycoprotein MAC-1 subunit alpha; Cell surface glycoprotein MAC-1 alpha subunit; CR3A; CR-3 alpha chain; CD11b; CD11 antigen-like family member B
Class: Integrin
Function: It is identical with CR-3, the receptor for the iC3b fragment of the third complement component. It probably recognizes the R-G-D peptide in C3b. Integrin ITGAM/ITGB2 is also a receptor for fibrinogen, factor X and ICAM1. It recognizes P1 and P2 peptides of fibrinogen gamma chain. Regulates neutrophil migration. In association with beta subunit ITGB2/CD18, required for CD177-PRTN3-mediated activation of TNF primed neutrophils. May regulate phagocytosis-induced apoptosis in extravasated neutrophils. May play a role in mast cell development. Required with TYROBP/DAP12 in microglia to control production of microglial superoxide ions which promote the neuronal apoptosis that occurs during brain development. Integrin ITGAM/ITGB2 is implicated in various adhesive interactions of monocytes, macrophages and granulocytes as well as in mediating the uptake of complement-coated particles and pathogens.

Drugs by highest clinical status
Phase 1/2: GB1275
